# spondylometaphyseal dysplasia Kozlowski type

Organism: Xenopus laevis
Source: Alliance of Genome Resources disease annotations
Evidence codes: IEA electronic annotation

A spondylometaphyseal dysplasia characterized by vetebral platyspondyly and overfaced pedicles, scoliosis, and mild metaphyseal abnormalities in the pelvis that has material basis in heterozygous mutation in the TRPV4 gene on chromosome 12q24.11.

Associated genes (2):
- trpv4.S (transient receptor potential cation channel, subfamily V, member 4 S homeolog): implicated via orthology, IEA based on TRPV4 (Hsa)
- trpv4.L (transient receptor potential cation channel, subfamily V, member 4 L homeolog): implicated via orthology, IEA based on TRPV4 (Hsa)

Identifier: DOID:0111554
Synonyms: dysmorphism arthrogryposis skeletal maturation advanced; Jequier-Kozlowski syndrome; skeletal dysplasia Jequier-Kozlowski type; SMDK; SMD, Kozlowski Type
Parent terms: is a autosomal dominant disease; is a spondylometaphyseal dysplasia
